Set: Monkeypox virus insulin metalloproteinase-like protein
Species: Homo sapiens
Database: Enrichr library Virus-Host PPI P-HIPSTer 2020
Set type: human proteins that interact, or are predicted to interact, with a virus or viral protein
Resource: http://phipster.org/

Genes (21):
- ATM (ATM serine/threonine kinase)
- BRCA1 (BRCA1 DNA repair associated)
- CDK2 (cyclin dependent kinase 2)
- CSNK2A1 (casein kinase 2 alpha 1)
- ELAVL1 (ELAV like RNA binding protein 1)
- ESR1 (estrogen receptor 1)
- GRB2 (growth factor receptor bound protein 2)
- PMPCB (peptidase, mitochondrial processing subunit beta)
- SFN (stratifin)
- SRC (SRC proto-oncogene, non-receptor tyrosine kinase)
- STAT1 (signal transducer and activator of transcription 1)
- STAT3 (signal transducer and activator of transcription 3)
- TRIB3 (tribbles pseudokinase 3)
- UQCRC1 (ubiquinol-cytochrome c reductase core protein 1)
- UQCRC2 (ubiquinol-cytochrome c reductase core protein 2)
- YWHAB (tyrosine 3-monooxygenase/tryptophan 5-monooxygenase activation protein beta)
- YWHAE (tyrosine 3-monooxygenase/tryptophan 5-monooxygenase activation protein epsilon)
- YWHAG (tyrosine 3-monooxygenase/tryptophan 5-monooxygenase activation protein gamma)
- YWHAH (tyrosine 3-monooxygenase/tryptophan 5-monooxygenase activation protein eta)
- YWHAQ (tyrosine 3-monooxygenase/tryptophan 5-monooxygenase activation protein theta)
- YWHAZ (tyrosine 3-monooxygenase/tryptophan 5-monooxygenase activation protein zeta)
